# Staurosporine

Organism: Homo sapiens
Source: DSigDB
Evidence: kinase inhibitor profiling, MRC panel

Targets (83):
- DYRK1A (dual specificity tyrosine phosphorylation regulated kinase 1A): 0.0% of control activity at 10.00uM
- PRKACA (protein kinase cAMP-activated catalytic subunit alpha): 2.0% of control activity at 10.00uM
- EPHB3 (EPH receptor B3): 7.0% of control activity at 10.00uM
- CHEK2 (checkpoint kinase 2): 3.0% of control activity at 10.00uM
- IKBKB (inhibitor of nuclear factor kappa B kinase subunit beta): 11.0% of control activity at 10.00uM
- PAK5 (p21 (RAC1) activated kinase 5): 3.0% of control activity at 10.00uM
- DAPK1 (death associated protein kinase 1): 7.0% of control activity at 10.00uM
- PAK2 (p21 (RAC1) activated kinase 2): 1.0% of control activity at 10.00uM
- MAP3K11 (mitogen-activated protein kinase kinase kinase 11): 14.0% of control activity at 10.00uM
- BRSK2 (BR serine/threonine kinase 2): 2.0% of control activity at 10.00uM
- TBK1 (TANK binding kinase 1): 5.0% of control activity at 10.00uM
- MAP2K2 (mitogen-activated protein kinase kinase 2): 8.0% of control activity at 10.00uM
- MAP2K1 (mitogen-activated protein kinase kinase 1): 15.0% of control activity at 10.00uM
- PTK6 (protein tyrosine kinase 6): 7.0% of control activity at 10.00uM
- ZAP70 (zeta chain of T cell receptor associated protein kinase 70): 6.0% of control activity at 10.00uM
- EPHB2 (EPH receptor B2): 3.0% of control activity at 10.00uM
- MARK4 (microtubule affinity regulating kinase 4): 8.0% of control activity at 10.00uM
- STK33 (serine/threonine kinase 33): 6.0% of control activity at 10.00uM
- IGF1R (insulin like growth factor 1 receptor): 1.0% of control activity at 10.00uM
- AURKA (aurora kinase A): 1.0% of control activity at 10.00uM
- NTRK1 (neurotrophic receptor tyrosine kinase 1): 1.0% of control activity at 10.00uM
- YES1 (YES proto-oncogene 1, Src family tyrosine kinase): 8.0% of control activity at 10.00uM
- SGK1 (serum/glucocorticoid regulated kinase 1): 1.0% of control activity at 10.00uM
- MAPKAPK5 (MAPK activated protein kinase 5): 2.0% of control activity at 10.00uM
- LCK (LCK proto-oncogene, Src family tyrosine kinase): 6.0% of control activity at 10.00uM
- SRPK1 (SRSF protein kinase 1): 2.0% of control activity at 10.00uM
- NEK2 (NIMA related kinase 2): 11.0% of control activity at 10.00uM
- CDK2 (cyclin dependent kinase 2): 5.0% of control activity at 10.00uM
- MAPK13 (mitogen-activated protein kinase 13): 6.0% of control activity at 10.00uM
- INSRR (insulin receptor related receptor): 4.0% of control activity at 10.00uM
- RPS6KA3 (ribosomal protein S6 kinase A3): -1.0% of control activity at 10.00uM
- TEK (TEK receptor tyrosine kinase): 9.0% of control activity at 10.00uM
- CAMKK2 (calcium/calmodulin dependent protein kinase kinase 2): 4.0% of control activity at 10.00uM
- DYRK2 (dual specificity tyrosine phosphorylation regulated kinase 2): 13.0% of control activity at 10.00uM
- JAK2 (Janus kinase 2): 5.0% of control activity at 10.00uM
- IRAK1 (interleukin 1 receptor associated kinase 1): 2.0% of control activity at 10.00uM
- PRKCG (protein kinase C gamma): 7.0% of control activity at 10.00uM
- PIM1 (Pim-1 proto-oncogene, serine/threonine kinase): 8.0% of control activity at 10.00uM
- TAOK1 (TAO kinase 1): 4.0% of control activity at 10.00uM
- INSR (insulin receptor): 1.0% of control activity at 10.00uM
- MAPKAPK2 (MAPK activated protein kinase 2): 1.0% of control activity at 10.00uM
- OXSR1 (oxidative stress responsive kinase 1): 2.0% of control activity at 10.00uM
- TLK1 (tousled like kinase 1): 5.0% of control activity at 10.00uM
- CLK2 (CDC like kinase 2): 2.0% of control activity at 10.00uM
- MARK3 (microtubule affinity regulating kinase 3): 1.0% of control activity at 10.00uM
- HIPK3 (homeodomain interacting protein kinase 3): 13.0% of control activity at 10.00uM
- BRSK1 (BR serine/threonine kinase 1): 8.0% of control activity at 10.00uM
- PAK6 (p21 (RAC1) activated kinase 6): 0.0% of control activity at 10.00uM
- HIPK2 (homeodomain interacting protein kinase 2): 5.0% of control activity at 10.00uM
- SYK (spleen associated tyrosine kinase): 4.0% of control activity at 10.00uM
- PIM2 (Pim-2 proto-oncogene, serine/threonine kinase): 3.0% of control activity at 10.00uM
- MAP4K2 (mitogen-activated protein kinase kinase kinase kinase 2): 7.0% of control activity at 10.00uM
- MAPK12 (mitogen-activated protein kinase 12): 13.0% of control activity at 10.00uM
- STK11 (serine/threonine kinase 11): 11.0% of control activity at 10.00uM
- RPS6KB1 (ribosomal protein S6 kinase B1): 4.0% of control activity at 10.00uM
- DYRK3 (dual specificity tyrosine phosphorylation regulated kinase 3): 6.0% of control activity at 10.00uM
- MAP3K7 (mitogen-activated protein kinase kinase kinase 7): 2.0% of control activity at 10.00uM
- PRKD1 (protein kinase D1): 5.0% of control activity at 10.00uM
- GSK3B (glycogen synthase kinase 3 beta): 1.0% of control activity at 10.00uM
- RPS6KA1 (ribosomal protein S6 kinase A1): 3.0% of control activity at 10.00uM
- RPS6KA5 (ribosomal protein S6 kinase A5): 1.0% of control activity at 10.00uM
- IKBKE (inhibitor of nuclear factor kappa B kinase subunit epsilon): 14.0% of control activity at 10.00uM
- FGFR1 (fibroblast growth factor receptor 1): 3.0% of control activity at 10.00uM
- EPHA2 (EPH receptor A2): 11.0% of control activity at 10.00uM
- AKT1 (AKT serine/threonine kinase 1): 2.0% of control activity at 10.00uM
- MAPK10 (mitogen-activated protein kinase 10): 15.0% of control activity at 10.00uM
- PAK4 (p21 (RAC1) activated kinase 4): 8.0% of control activity at 10.00uM
- PKN2 (protein kinase N2): 7.0% of control activity at 10.00uM
- ABL1 (ABL proto-oncogene 1, non-receptor tyrosine kinase): 3.0% of control activity at 10.00uM
- PIM3 (Pim-3 proto-oncogene, serine/threonine kinase): 7.0% of control activity at 10.00uM
- MAPK8 (mitogen-activated protein kinase 8): 6.0% of control activity at 10.00uM
- CAMK1 (calcium/calmodulin dependent protein kinase I): 4.0% of control activity at 10.00uM
- NUAK1 (NUAK family kinase 1): 4.0% of control activity at 10.00uM
- AKT2 (AKT serine/threonine kinase 2): 0.0% of control activity at 10.00uM
- SRC (SRC proto-oncogene, non-receptor tyrosine kinase): 3.0% of control activity at 10.00uM
- ERBB4 (erb-b2 receptor tyrosine kinase 4): 10.0% of control activity at 10.00uM
- PRKCA (protein kinase C alpha): 4.0% of control activity at 10.00uM
- MAP3K5 (mitogen-activated protein kinase kinase kinase 5): 8.0% of control activity at 10.00uM
- MYLK (myosin light chain kinase): 9.0% of control activity at 10.00uM
- IRAK4 (interleukin 1 receptor associated kinase 4): 3.0% of control activity at 10.00uM
- EPHB4 (EPH receptor B4): 12.0% of control activity at 10.00uM
- FLT1 (fms related receptor tyrosine kinase 1): 2.0% of control activity at 10.00uM
- PRKCZ (protein kinase C zeta): 3.0% of control activity at 10.00uM
